positive regulation of cell junction assembly (GO:1901890)
Homo sapiens, miEAA, GO Annotations indirect mature

microRNAs (33):
hsa-miR-124-3p hsa-miR-1289 hsa-miR-129-5p hsa-miR-1343-5p hsa-miR-153-5p hsa-miR-182-5p hsa-miR-2113 hsa-miR-214-3p hsa-miR-3127-3p hsa-miR-3134 hsa-miR-3198 hsa-miR-320a-3p hsa-miR-335-5p hsa-miR-4294 hsa-miR-4309 hsa-miR-4438 hsa-miR-4534 hsa-miR-4537 hsa-miR-4640-3p hsa-miR-484 hsa-miR-485-5p hsa-miR-5010-3p hsa-miR-506-3p hsa-miR-619-5p hsa-miR-6514-5p
hsa-miR-6746-3p hsa-miR-6756-3p hsa-miR-6809-5p hsa-miR-7151-3p hsa-miR-758-3p hsa-miR-8070 hsa-miR-8082 hsa-miR-939-5p
